digestive tract
Brugia malayi, WormBase anatomy annotations

inner tube of two concentric tubes that make up the body

Identifier: WBbt:0005743
Parent terms: is a body region
Child terms with annotated genes: pharynx (1); intestine (1)

Genes expressed here: enriched, WBPaper00048706 (244):
Bma-secs-1, Bma-men-1.1, Bm2241, Bm13843, Bm13767, Bma-grl-16, Bma-hrg-7, Bma-unc-86, Bm9411, Bm8000, Bma-tbc-17, Bma-mks-6, Bm14748, Bm4544, Bm5816, Bm8396, Bm10895, Bma-pink-1, Bm5186, Bm3163, Bm3646, Bm9228, Bma-col-128, Bm9375, Bm9121,
Bm4617, Bma-glo-1, Bm7761, Bm9395, Bma-sul-1, Bma-scav-3, Bm7941, Bma-exc-6, Bm6196, Bma-dnj-8, Bma-eya-1, Bma-snpc-4, Bm14696, Bm10213, Bm10502, Bm10177, Bm4790, Bma-hum-2, Bm7780, Bma-dkf-1, Bm4910, Bm2166, Bm4059, Bma-lars-2, Bm3542,
Bm6614, Bma-snap-29, Bma-daf-2, Bma-ptr-23, Bma-sax-2, Bm7938, Bm9870, Bm2485, Bma-toe-4, Bm10372, Bm2597, Bma-pod-1, Bma-csk-1, Bma-trpp-12, Bm11309, Bma-sec-6, Bm2917, Bm9693, Bma-rbm-28, Bm4358, Bma-mdt-15, Bma-trpp-5, Bm10340, Bma-nhr-120, Bm7887,
Bm8733, Bm3481, Bma-tomm-22, Bm9384, Bm2202, Bm12983, Bm8326, Bm3667, Bma-cua-1, Bma-dbr-1.1, Bma-rig-3, Bm10769, Bm9481, Bm3901, Bma-dpy-22, Bma-ptr-1, Bm13372, Bm5253, Bm10125, Bm5001, Bm5178, Bm3263, Bma-rcan-1, Bma-pqn-52, Bm12214,
Bma-ncx-3, Bm9438, Bma-eng-1, Bm9220, Bm2292, Bm12250, Bma-klp-20, Bma-mob-2, Bm7089, Bm9600, Bm8940, Bm1730, Bm7187, Bma-pry-1, Bm5466, Bm6465, Bm7144, Bm2262, Bm9887, Bma-clec-78, Bma-gly-4, Bm3143, Bma-soc-2, Bma-dyf-2, Bm5422,
Bm10865, Bm9305, Bma-cca-1, Bm6771, Bm1787, Bm13004, Bma-nex-4, Bma-abcx-1, Bm7829, Bma-rev-1, Bm2008, Bm3577, Bma-unc-80, Bm9691, Bma-osm-6, Bm12023, Bm4753, Bma-tomm-7, Bma-aex-3, Bm7065, Bma-chl-1, Bma-trpp-10, Bma-unc-13, Bma-nas-14, Bma-ehbp-1,
Bm6055, Bma-ckk-1, Bm2870, Bm6789, Bm6807, Bma-agr-1, Bma-men-1.2, Bma-dhhc-8, Bm7924, Bm8446, Bm2246, Bm10354, Bm5322, Bma-syx-7, Bm4874, Bm4401, Bm8787, Bm2938, Bma-ifa-1, Bma-lin-7, Bm6260, Bm4802, Bm6945, Bma-pdr-1, Bm5123,
Bma-osm-5, Bma-metl-2, Bm2418, Bm10376, Bma-unc-119, Bma-sel-2, Bma-dyf-13, Bma-prx-3, Bma-glc-2, Bma-acbp-3, Bma-pqn-32, Bm7833, Bma-tre-2, Bm8306, Bma-glb-3, Bma-cutl-24, Bm10467, Bma-lit-1, Bm10871, Bma-arx-6, Bm5790, Bm10505, Bm2199, Bma-magi-1, Bma-hxk-1.3,
Bm4904, Bma-lpr-1, Bm2343, Bm4224, Bma-aqp-11, Bma-fitm-2, Bm7692, Bm3832, Bma-gck-1, Bma-atg-9, Bm2266, Bm1929, Bma-bro-1, Bm1006, Bm2594, Bm4995, Bm3824, Bm3946, Bma-pmp-4, Bma-cpl-1.1, Bm10696, Bm4235, Bm3899, Bm2275, Bm5998,
Bma-rom-1, Bm8978, Bm8415, Bm7424, Bm9435, Bm6963, Bm11405, Bma-pde-3, Bm10219, Bm9350, Bm6612, Bma-ikb-1, Bm4665, Bma-gen-1, Bma-ckr-1, Bm9774, Bma-cus-2, Bma-rnh-1.1, Bma-usp-48

Further genes annotated to more specific terms (1):
Bma-dpy-31
